SOX11 (SRY-box transcription factor 11)
Homo sapiens, ChEA3 tissue library, prostate

Content: genes co-expressed with the factor in samples of this tissue

Co-expressed genes (300):
NEUROD2, GDPGP1, LCMT2, TNFSF13B, SHOX, SLITRK4, NPM1P40, NEUROD1, PCDHGA10, KCNJ15, RP11-38O23.4, FAM184B, RP4-569D19.5, SINHCAFP3, LRRC69, ZC3H8, LRAT, RAB12, GMFB, MLLT3, HEPACAM, BTBD7P1, KCNJ2, PSG2, RPSAP48,
PARD6B, KCNJ3, UBE2W, RP11-325O24.5, RRP15, LMOD3, CNNM2, TTC28, MSX1, NCALD, FAABTP, BICC1, WIPF2, ATAD3C, PLEKHA3, CD47, FLVCR1, PAQR8, RP11-44M6.3, TPH1, RNF168, DOCK7, S1PR2, ME2, RIPOR2,
TNPO1, RAD54L2, ZNG1C, RNF24, CEBPZOS, GPM6A, PRRG3, PCDH9, PPARA, YIPF4, ZNF419, HNRNPA1P54, USP8, PHACTR1, CADM1, CNOT6L, MARVELD2, MOG, FBXL18, STRIP2, NEGR1, BTN3A2, SKIL, HYCC1, DPPA4,
NABP1, IDH2, FOXP1, CTD-2062F14.2, ZNF397, NDUFV3, CELF4, RO60, STAG2, RP11-157L3.11, SLC13A5, RPS3AP46, PLCE1, GPR85, OXA1L, EI24, KLLN, ABL2, CXCL14, ANKRD54, AC092933.4, SPG7, MORC2, PDGFA, MAFF,
ZNF302, BTBD9, ZNF121, MTHFD2P1, MTND2P2, TRIM13, KIN, GOLM2, DNASE1, CHST5, RPS6KA6, HMGN1P14, FGF8, BMPR1B, EFNA5, SLC25A48, FGF23, RP11-113I24.1, PPM1N, B3GAT2, NEDD9, SCUBE1, SLITRK5, SSTR2, ZNF26,
AL137164.1, MTND5P26, MTCYBP32, GPR82, RP11-93O17.2, MYO10, GREM1, MAVS, FAM180B, FAM9C, RP11-43P5.1, GCM1, LRTM1, TSPY10, GS1-165B14.2, OVCH1, CTD-2026D20.3, RNASEH2B, SP100, MTND1P32, GPR22, AC004386.4, LRRC19, AC069063.2, PURA,
RPGRIP1, RP11-583F2.1, AC008686.1, RP5-1052M9.1, ABC7-42418200C9.1, BNIP3P40, HSPA4, CELF5, ZNF688, FAM185BP, BCDIN3D, COX6CP6, RP11-354K4.1, DNMT3A, MED28, GON4L, PTGIR, DPP6, PAQR7, PDE11A, AP1M1, HS3ST3B1, RP11-24B13.2, IRF2BPL, SYT14,
RP5-928E24.4, CPEB3, FAM124A, GABBR2, TTC39C, CH17-53B9.2, SPDYE7P, AC111200.2, C5orf63, GBP1P1, PCDHB1, LRRC37A, ZNF66, RP11-737O24.3, RP11-734E19.1, RP11-480O10.2, FAM9B, SLC60A2P1, SLC5A2, INTS6, CTC-479C5.12, RP11-628J14.1, SRP72P2, SIX3, RPL23AP38,
DNAJC17, PHKG1, GRM3, MGC2752, HMGN1P37, RP1-296G17.3, RMND5B, RP11-23E10.4, BRD7P2, GPATCH2, SLC2A11, CD226, LL0XNC01-131B10.2, BRICD5, ITFG2, DGCR6, EFR3B, RP11-820K3.2, FAM227B, PIPSL, AIPL1, ARID3A, GS1-309P15.4, MESD, FZD3,
RP11-130L8.3, KRTAP5-4, POLR1G, NPM1P4, EMX2, NEK5, MTND4P30, RP11-315D16.2, RP11-225N10.3, CSTL1, HMGB1P1, RPS8P10, SRPK2P1, ZNF566, PPIAL4G, SHC1P2, NIFKP4, RPL21P122, PAN3, EMILIN3, DEGS2, SUN3, TEKT3, ZG16, CLIP1,
RPL23AP57, RPL12P12, LYPD4, CCDC74BP1, RP11-345J4.5, RP11-36C20.1, GP1BB, ZNF257, P2RY11, ZNF791, PTGDR2, MYOG, ZNF546, FOXH1, RP4-785G19.2, RP11-90O23.1, MTATP6P20, CTU1, TBCAP3, RP11-10G12.2, B3GNT4, LIN52, BCLAF1, GRK4, YAF2,
MARCHF6, RP11-290O12.1, RNF150, RPL13AP6, RP11-44D5.1, PIGM, PHIP, FMR1, RPL12P13, CRLF2, RNASEK-C17orf49, NR1I3, RPL12P27, MATR3, ST13P15, SREK1, YWHAEP1, CRPPA, PPP1R27, RPL5P9, DCUN1D3, RP11-576C2.1, RP11-474L11.5, CCL15, TRBV5-3
